peripheral nervous system development
Macaca mulatta, Gene Ontology annotations

The process whose specific outcome is the progression of the peripheral nervous system over time, from its formation to the mature structure. The peripheral nervous system is one of the two major divisions of the nervous system. Nerves in the PNS connect the central nervous system (CNS) with sensory organs, other organs, muscles, blood vessels and glands.

Identifier: GO:0007422
Parent terms: is a system development; is a animal gross anatomical part developmental process; part of nervous system development
Child terms with annotated genes: Schwann cell differentiation (24); peripheral nervous system neuron differentiation (3)
Aspect: biological process
Evidence codes: IBA biological aspect of ancestor; IEA electronic annotation

Genes annotated directly (1):
- ALDH3A2 (aldehyde dehydrogenase 3 family member A2): involved in, IEA

Genes annotated directly: involved in, IBA (4):
- ADGRB2 (adhesion G protein-coupled receptor B2)
- NRG1 (neuregulin 1)
- SOX8 (SRY-box transcription factor 8)
- SOX10 (SRY-box transcription factor 10)

Further genes annotated to more specific terms (27):
ADGRG6, ARHGEF10, CNTNAP1, DAG1, ERBB2, ERBB3, GRB2, HRAS, ISL1, LGI4, MAP2K1, MAPK1, MAPK3, MYOC, NCMAP, NDRG1, NTRK2, PALS1, PI4KA, PLEC, PMP22, POU4F1, PRX, RAF1, SIRT2,
SOD1, SOS1
